Organism: Homo sapiens
Source: Enrichr library Tissue Protein Expression from ProteomicsDB
Set type: proteins with high abundance in a cell line or tissue by mass spectrometry
Resource: https://www.proteomicsdb.org/

Genes (301):
UCN3, LDHB, KAZN, DPM1, CLCC1, ADRM1, TRIM21, KIT, AVPR1B, TXN, DIMT1, ATR, UCP3, ANAPC7, FLG2, CDK6, DOLK, CLCN6, URB1, ATP5PB, SPIRE2, SPG11, PCK2, DMD, UTP20,
SLC1A5, LPGAT1, PKP1, SCD5, AGPAT5, WLS, RPL22, ACVR2A, NF1, TMEM108, PGM2L1, ATG9A, RPL7A, RPS6, IGF1R, OR4D10, NDUFA9, IGHV4OR15-8, RPS3A, BMPR2, SMC4, EPDR1, BPIFB2, KCMF1, CSPP1,
DHRS12, BBS9, CDKL2, PYGB, PSMD5, SUN2, RPL35, SLC38A2, PGLS, RNF213, BTC, RPS26, SET, TSKS, CNOT1, SEC13, ASS1, EEF1G, TMEM164, KARS1, COPB2, AMPD1, CTPS1, THBD, SLC6A17,
MGST3, RPAP1, KRT14, PDS5A, SQSTM1, VAV2, HSD17B4, SLC27A3, PALS1, P2RY4, PGM2, KDELR2, EPPK1, PYCR3, SYPL1, APRT, MTCH2, TNPO2, USP34, NLGN2, FADS1, MYH9, DPY19L1, MYBBP1A, INVS,
FAR1, LAMA5, MARK1, CHD6, LCE3D, KRT13, SLC61A1, FITM2, MARK3, ZFYVE26, PHGDH, YKT6, ACOT8, HELT, ABCC1, OXA1L, NAMPT, JAK1, PNPLA6, MSMO1, SEC16A, HIGD1A, PIGN, ATM, FOCAD,
UGGT1, ATP1A1, NDUFA8, KCTD19, STT3B, SLFN5, NXF1, CCKAR, VAC14, STK3, NDUFS3, SYVN1, BMP2K, SERPINB5, NIN, ZAR1L, TFRC, EIF3E, S100A9, PCDHAC2, TLCD1, BCORP1, ACACA, OTOG, CYFIP2,
KRT5, TMEM120A, GAPVD1, RPL31, MGST1, EPG5, VPS52, RPL34, MMS22L, GEMIN5, RANBP2, OR5AC1, MRPL23, ZW10, PEX11B, ILK, ATL2, RAB21, EEF1D, SOST, ZNF469, THADA, ATP1B3, LTA4H, ACTR5,
FEM1B, RHBDD2, CNN2, CDR2, C1QBP, MYO1D, PPP6R2, WFS1, AP2S1, ANXA2P2, AZI2, SNX24, COXFA4, GDF15, IL12RB1, MAGT1, LMAN1, SERPINA12, PSME4, FGFR2, RAD50, PM20D1, TTC27, NLRC3, RHBDD3,
SYT8, EXOC4, CKAP4, GBP6, EPHA4, SUGP2, AP2A2, CAMK2B, VPS50, CIP2A, GRK3, PKD1, EDN3, GHSR, THBS1, CD44, NT5DC2, BRD3, RXRG, PRPF8, DTNA, SCAP, SUCLA2, PGAM5, CDK3,
XPOT, SLC33A1, EPHB3, HSPA4, ALDH3A2, RELCH, MED24, DNAH17, TUBA1C, SACK1D, KANK2, DRC2, KPNA2, TMEM161A, SLC35E1, CLMN, AGK, ACO2, NAP1L4, CEP164, GANAB, BRAT1, NDUFB4, SRD5A1, KTN1,
ABCD3, PSMD1, MRPS12, MTAP, ALG12, CDCA8, SLC25A17, RBM14, RTTN, RPL27, RPL8, SLC39A5, HIP1R, EIF3I, UQCRC1, THEM6, SKIC3, GET3, TRIM29, ALG8, KPNA4, ENDOD1, EVI5, ADGRA2, PAICS,
NDUFS8, PLCH2, RNF139, BUB3, DLAT, LPCAT1, POSTN, COX5A, FANCA, GCNT2P1, CCT4, DSP, TMEM97, DYM, CHCHD6, KRT16, RCE1, MYH14, AP3B1, HEATR1, TGFBR1, LAMB3, LARS1, SNTB2, GOT1,
UBD

Gene list: BICR16
